Organism: Homo sapiens
Source: PTMsigDB
Category: kinase substrate sites from in vitro kinase-to-phosphosite screens

Substrates and sites (123):
- PRKDC (protein kinase, DNA-activated, catalytic subunit): S841
- CARMIL1 (capping protein regulator and myosin 1 linker 1): S968
- HNRNPK (heterogeneous nuclear ribonucleoprotein K): S393
- CCT8 (chaperonin containing TCP1 subunit 8): S143
- DNAJC8 (DnaJ heat shock protein family (Hsp40) member C8): S81
- MCM7 (minichromosome maintenance complex component 7): S678
- DPF2 (double PHD fingers 2): S151
- PRP4K (pre-mRNA processing factor kinase PRP4K): S580
- HNRNPH1 (heterogeneous nuclear ribonucleoprotein H1): S54
- NDRG1 (N-myc downstream regulated 1): S249; T285
- UBA6 (ubiquitin like modifier activating enzyme 6): S697
- NSUN2 (NOP2/Sun RNA methyltransferase 2): S558
- NAT10 (N-acetyltransferase 10): S593
- HNRNPA2B1 (heterogeneous nuclear ribonucleoprotein A2/B1): S344
- DDX20 (DEAD-box helicase 20): S743; T748
- RPL13 (ribosomal protein L13): S97
- PDE12 (phosphodiesterase 12): S98; S103
- EIF4H (eukaryotic translation initiation factor 4H): S13
- PABPC1 (poly(A) binding protein cytoplasmic 1): T379
- DNPEP (aspartyl aminopeptidase): S383
- SRPK2 (SRSF protein kinase 2): S494
- MYCBP2 (MYC binding protein 2): S3505
- Q58FF6: S34
- PROSER2 (proline and serine rich 2): T45
- CKB (creatine kinase B): T322
- EEF2 (eukaryotic translation elongation factor 2): S595
- NAP1L4 (nucleosome assembly protein 1 like 4): T111
- SEC13 (SEC13 homolog, nuclear pore and COPII component): S184
- INF2 (inverted formin 2): T1206
- STRN3 (striatin 3): S229
- RPL26 (ribosomal protein L26): S12
- CYCS (cytochrome c, somatic): S48
- PRDX2 (peroxiredoxin 2): S112
- HNRNPU (heterogeneous nuclear ribonucleoprotein U): S566; S780
- TARS1 (threonyl-tRNA synthetase 1): S39; S702
- CDK12 (cyclin dependent kinase 12): S1053
- USP8 (ubiquitin specific peptidase 8): S718
- LARP7 (La ribonucleoprotein 7, transcriptional regulator): S300
- H3-5 (H3.5 histone): T45
- PRDX3 (peroxiredoxin 3): S181
- PLIN3 (perilipin 3): S93; S163
- FKBP15 (FKBP prolyl isomerase family member 15): S946
- EIF3E (eukaryotic translation initiation factor 3 subunit E): S442
- FAF1 (Fas associated factor 1): S582
- MARK3 (microtubule affinity regulating kinase 3): S45
- IRGQ (immunity related GTPase Q): S538
- WARS1 (tryptophanyl-tRNA synthetase 1): S422
- GIGYF2 (GRB10 interacting GYF protein 2): S236
- RPRD1A (regulation of nuclear pre-mRNA domain containing 1A): S249
- RPS11 (ribosomal protein S11): S110
- HNRNPUL1 (heterogeneous nuclear ribonucleoprotein U like 1): S398
- CNOT2 (CCR4-NOT transcription complex subunit 2): S242; T246
- DUS3L (dihydrouridine synthase 3 like): T240
- NFKB2 (nuclear factor kappa B subunit 2): S161
- NASP (nuclear autoantigenic sperm protein): S598
- FASN (fatty acid synthase): S265; S1997
- ARPC1B (actin related protein 2/3 complex subunit 1B): S336
- MCM6 (minichromosome maintenance complex component 6): S271
- ARFIP2 (ARF interacting protein 2): S222
- SPAG9 (sperm associated antigen 9): S183; S190; S194
- FXR2 (FMR1 autosomal homolog 2): S603
- ACSS2 (acyl-CoA synthetase short chain family member 2): S30
- CHMP7 (charged multivesicular body protein 7): T408
- CAPN2 (calpain 2): S462
- Q5VTE0: S224; S396
- EIF1 (eukaryotic translation initiation factor 1): T43
- CPNE3 (copine 3): S240
- CSDE1 (cold shock domain containing E1): T761
- FLNA (filamin A): S1301
- TOMM70 (translocase of outer mitochondrial membrane 70): S91
- HNRNPL (heterogeneous nuclear ribonucleoprotein L): S291
- EIF4A1 (eukaryotic translation initiation factor 4A1): S300
- TBC1D4 (TBC1 domain family member 4): S485
- GPI (glucose-6-phosphate isomerase): S107
- PLS3 (plastin 3): S326
- AIFM1 (apoptosis inducing factor mitochondria associated 1): S96
- TUBB (tubulin beta class I): T55
- RPL32 (ribosomal protein L32): S105
- GLRX3 (glutaredoxin 3): S117
- MPST (mercaptopyruvate sulfurtransferase): S15; S17
- DNAJC7 (DnaJ heat shock protein family (Hsp40) member C7): S449
- EEF1D (eukaryotic translation elongation factor 1 delta): S71; T125
- HSPA9 (heat shock protein family A (Hsp70) member 9): S200
- GTF2F1 (general transcription factor IIF subunit 1): T156
- ALDOA (aldolase, fructose-bisphosphate A): S346; T65
- SRRM2 (serine/arginine repetitive matrix 2): S876
- YTHDC1 (YTH N6-methyladenosine RNA binding protein C1): S308
- UFD1 (ubiquitin recognition factor in ER associated degradation 1): S294
- LMNA (lamin A/C): S12; S437; T10
- CCT2 (chaperonin containing TCP1 subunit 2): S143
- VCP (valosin containing protein): S3; S7
- PA2G4 (proliferation-associated 2G4): S267; T377
- PSME3IP1 (proteasome activator subunit 3 interacting protein 1): S17
- DOCK7 (dedicator of cytokinesis 7): S1392
- SERBP1 (SERPINE1 mRNA binding protein 1): S208
- DYNC1H1 (dynein cytoplasmic 1 heavy chain 1): S4368
- OSBP (oxysterol binding protein): S379
- ELAC2 (elaC ribonuclease Z 2): S229
- UBA1 (ubiquitin like modifier activating enzyme 1): S980
- PGD (phosphogluconate dehydrogenase): S116
- PIKFYVE (phosphoinositide kinase, FYVE-type zinc finger containing): S307
- MTA2 (metastasis associated 1 family member 2): S427
- RPL4 (ribosomal protein L4): S55
- TCF3 (transcription factor 3): S530
- TUBB4B (tubulin beta 4B class IVb): T55
- METTL1 (methyltransferase 1, tRNA methylguanosine): S27
- NDUFAF4 (NADH:ubiquinone oxidoreductase complex assembly factor 4): S35
- SF3A2 (splicing factor 3a subunit 2): S153
- CAPZB (capping actin protein of muscle Z-line subunit beta): S184
- DDX17 (DEAD-box helicase 17): S596
- AFG2A (AAA ATPase AFG2A): S13
- PARD3 (par-3 family cell polarity regulator): S837
- DDX5 (DEAD-box helicase 5): S401
- NACC1 (nucleus accumbens associated 1): S330
- RREB1 (ras responsive element binding protein 1): S1167
- NUCLEOLIN (nucleolin multifunctional protein): T464
- BLVRA (biliverdin reductase A): S237
- BAZ1A (bromodomain adjacent to zinc finger domain 1A): S1363
- MKI67 (marker of proliferation Ki-67): S296
- ZNF326 (zinc finger protein 326): S91
- SART1 (spliceosome associated factor 1, recruiter of U4/U6.U5 tri-snRNP): S437
- PARP1 (poly(ADP-ribose) polymerase 1): S274
- TLE3 (TLE family member 3, transcriptional corepressor): S197

Kinase: PIM1 (Pim-1 proto-oncogene, serine/threonine kinase)
